Organism: Homo sapiens
Source: miEAA, miRTarBase mature

microRNAs (74):
hsa-miR-4468 hsa-miR-4795-5p hsa-miR-6499-3p hsa-miR-891b hsa-miR-4430 hsa-miR-5693 hsa-miR-605-3p hsa-miR-3190-3p hsa-miR-24-3p hsa-miR-1200 hsa-miR-3664-5p hsa-miR-6773-3p hsa-miR-4289 hsa-miR-27b-3p hsa-miR-3617-5p hsa-miR-6817-5p hsa-miR-6879-3p hsa-miR-660-3p hsa-miR-6855-3p hsa-miR-5698 hsa-miR-3118 hsa-miR-4294 hsa-miR-143-5p hsa-miR-122-5p hsa-miR-504-3p
hsa-miR-4324 hsa-miR-1304-3p hsa-miR-646 hsa-miR-8057 hsa-miR-4279 hsa-miR-6833-5p hsa-miR-6890-3p hsa-miR-4772-3p hsa-miR-215-3p hsa-miR-3129-5p hsa-miR-5003-5p hsa-miR-199b-3p hsa-miR-4752 hsa-miR-4513 hsa-miR-4722-3p hsa-miR-573 hsa-miR-3616-5p hsa-miR-6791-3p hsa-miR-345-5p hsa-miR-498-5p hsa-miR-28-5p hsa-miR-1247-3p hsa-miR-4769-3p hsa-miR-4635 hsa-miR-3136-5p
hsa-miR-4439 hsa-miR-7-5p hsa-miR-27a-3p hsa-miR-6747-3p hsa-miR-199a-3p hsa-miR-544b hsa-miR-1976 hsa-miR-6727-3p hsa-miR-4733-3p hsa-miR-513a-5p hsa-let-7b-5p hsa-miR-6077 hsa-miR-134-5p hsa-miR-3652 hsa-miR-4284 hsa-miR-1207-3p hsa-miR-641 hsa-miR-6829-3p hsa-miR-1911-3p hsa-miR-1237-3p hsa-miR-374a-3p hsa-miR-5582-3p hsa-miR-1226-3p hsa-miR-6857-3p

microRNA set: ZNF106
